# 17q12 copy number variation syndrome

Organism: Homo sapiens
Source: Harmonizome dataset WikiPathways Pathways 2024
Set type: pathway
Association: protein-pathway associations from curated pathways
Measurement: association by literature curation

Genes (100):
ZNHIT3, SPMAP1, CACNB1, PPP1R1B, SLFN12, ERBB2, CCL4L1, LYZL6, GGNBP2, SLFN13, TBC1D3E, CCL15, CCL18, TADA2A, UNC45B, LASP1, CWC25, MED1, CDK12, CCL7, RFFL, CCL3, GRB7, FBXO47, SRCIN1,
MMP28, C17orf78, SYNRG, FBXL20, CCL3L1, HEATR9, NLE1, TBC1D3K, AATF, SOCS7, CCL16, RAD51D, DDX52, SLFN11, EPOP, TMEM132E, RASL10B, ARHGAP23, MYO19, CCL8, MLLT6, TBC1D3H, ASIC2, ACACA, CCT6B,
HNF1B, TBC1D3B, FNDC8, DUSP14, TBC1D3G, TEC, TCAP, TAF15, CCL4, LHX1, CCL3L3, RPL23, ZNF830, CCL13, CCL11, TBC1D3L, STAC2, CCL14, PLXDC1, PGBDF, PGAP3, PCGF2, STARD3, TBC1D3, PIGW,
GPR179, PNMT, NEUROD2, LOC102724862, IKZF3, LIG3, RDM1, CCL5, SLFN5, SLFN14, GAS2L2, ARL5C, MIEN1, TBC1D3C, PIP4K2B, CCL1, AP2B1, SLC35G3, CCL2, CCL4L2, DHRS11, MRPL45, PEX12, MRM1, CISD3

Link: https://www.wikipathways.org/pathways/WP5287.html
